# neuron projection morphogenesis

Organism: Caenorhabditis elegans
Source: Gene Ontology annotations
Aspect: biological process
Evidence codes: IBA biological aspect of ancestor; IEA electronic annotation; IGI genetic interaction; IMP mutant phenotype

The process in which the anatomical structures of a neuron projection are generated and organized. A neuron projection is any process extending from a neural cell, such as axons or dendrites.

Genes annotated directly (14):
- ced-10 (Ras-related protein ced-10): involved in, IGI with mig-2 PMID:16204220; IGI with rac-2 PMID:16204220
- cmk-1 (Calcium/calmodulin-dependent protein kinase type 1): involved in, IMP PMID:14711416
- gex-3 (Membrane-associated protein gex-3): involved in, IBA
- lin-23 (F-box domain-containing protein;F-box/WD repeat-containing protein lin-23): involved in, IMP PMID:15082545
- mel-11 (cGMP-dependent protein kinase interacting domain-containing protein): involved in, IBA
- mig-15 (Serine/threonine-protein kinase mig-15): involved in, IMP PMID:16204220
- mig-2 (Ras-related C3 botulinum toxin substrate 1;Signal recognition particle protein): involved in, IGI with ced-10 PMID:16204220
- ncam-1 (NCAM (neural cell adhesion molecule) homolog): involved in, IEA
- rac-2 (Ras-related protein rac-2): involved in, IGI with ced-10 PMID:16204220
- rig-6 (Contactin rig-6): involved in, IEA
- sax-3 (Protein sax-3): involved in, IEA
- tax-2 (Cyclic nucleotide-binding domain-containing protein): involved in, IMP PMID:14711416
- tax-4 (Cyclic nucleotide-gated channel): involved in, IMP PMID:14711416
- unc-115 (Actin-binding lim zn-finger protein limatin involved in axon guidance): involved in, IMP PMID:15923631

Further genes annotated to more specific terms (125):
alfa-1 apl-1 ast-1 axl-1 bug-1 C33F10.8 C34F6.10 C49H3.3 cam-1 catp-8 cdh-1 cdh-12 cdh-4 cdh-5 cdh-8 cdk-5 cdka-1 ceh-17 cle-1 clec-38 col-99 crml-1 cwn-2 ddr-1 ddr-2
dep-1 dgn-1 dgn-2 dlk-1 dma-1 dmd-3 dyf-7 efn-2 efn-3 efn-4 egl-46 enu-3.1 enu-3.2 enu-3.3 enu-3.5 enu-3.6 epi-1 F20H11.4 F54F2.7 fax-1 fln-1 fmi-1 gex-2 hmr-1 kal-1
klc-2 kpc-1 lam-1 lam-2 lim-6 lim-7 lin-18 lrk-1 M04G7.2 mab-20 madd-2 madd-4 maph-1.1 maph-1.2 maph-1.3 mau-2 max-2 mnr-1 nid-1 pak-1 pink-1 plx-2 pry-1 ptp-3 pxn-2
R06F6.8 rack-1 rig-3 rin-1 rpm-1 sad-1 seu-1 slt-1 smp-1 smp-2 sop-2 sor-3 spas-1 spon-1 src-1 sut-6 syg-1 syg-2 T07F12.4 T28F4.3 ten-1 ttx-3 unc-129 unc-130 unc-3
unc-30 unc-33 unc-39 unc-40 unc-42 unc-44 unc-5 unc-51 unc-53 unc-6 vab-1 vab-8 wrk-1 wve-1 Y105C5A.24 Y39A3A.4 Y48G9A.9 Y71G12B.31 Y71H2AM.12 zag-1 zfr-1 zig-1 zig-11 zig-3 ZK616.65

Identifier: GO:0048812
Parent terms: is a plasma membrane bounded cell projection morphogenesis; part of neuron projection development
Child terms with annotated genes: axonogenesis (126); dendrite morphogenesis (7); neuron projection guidance (103); neuron projection extension (22)
